coenzyme A biosynthetic process
Escherichia coli K-12, Gene Ontology annotations

The chemical reactions and pathways resulting in the formation of coenzyme A, 3'-phosphoadenosine-(5')diphospho(4')pantatheine, an acyl carrier in many acylation and acyl-transfer reactions in which the intermediate is a thiol ester.

Identifier: GO:0015937
Synonyms: CoA biosynthesis; coenzyme A anabolism; coenzyme A biosynthesis; coenzyme A formation; coenzyme A synthesis
Parent terms: is a coenzyme A metabolic process; is a sulfur compound biosynthetic process; is a purine-containing compound biosynthetic process; is a nucleoside phosphate biosynthetic process
Aspect: biological process
Evidence codes: IBA biological aspect of ancestor; IDA direct assay; IEA electronic annotation; IMP mutant phenotype

Genes annotated directly (4):
- dfp (fused 4'-phosphopantothenoylcysteine decarboxylase and phosphopantothenoylcysteine synthetase): acts upstream of or within, IDA PMID:11278255; IMP PMID:21551303 | involved in, IEA; IBA
- coaE (dephospho-CoA kinase): acts upstream of or within, IDA PMID:11292795 | involved in, IEA; IBA
- coaA (pantothenate kinase): acts upstream of or within, IMP PMID:2824448 | involved in, IEA; IBA
- coaD (pantetheine-phosphate adenylyltransferase): acts upstream of or within, IDA PMID:17873050 | involved in, IEA; IBA
